# GDP-Man:Man(3)GlcNAc(2)-PP-Dol alpha-1,2-mannosyltransferase activity

Organism: Macaca mulatta
Source: Gene Ontology annotations
Aspect: molecular function
Evidence codes: IBA biological aspect of ancestor; IEA electronic annotation

Catalysis of the reaction: an alpha-D-Man-(1->3)-[alpha-D-Man-(1->6)]-beta-D-Man-(1->4)-beta-D-GlcNAc-(1->4)-alpha-D-GlcNAc-diphospho-di-trans,poly-cis-dolichol + 2 GDP-alpha-D-mannose = an alpha-D-Man-(1->2)-alpha-D-Man-(1->2)-alpha-D-Man-(1->3)-[alpha-D-Man-(1->6)]-beta-D-Man-(1->4)-beta-D-GlcNAc-(1->4)-alpha-D-GlcNAc-diphospho-di-trans,poly-cis-dolichol + 2 GDP + 2 H+.

Genes annotated directly (1):
- ALG11 (ALG11 alpha-1,2-mannosyltransferase): enables, IEA; IBA

Identifier: GO:0004377
Parent terms: is a alpha-1,2-mannosyltransferase activity; is a GlcNAc(2)-PP-Dol mannosyltransferase activity
